GO term: transcription initiation at mitochondrial promoter
Species: Saccharomyces cerevisiae S288C
Database: Gene Ontology annotations
Description: A transcription initiation process that takes place at a promoter on the mitochondrial chromosome.
Identifier: GO:0006391
Synonyms: transcription initiation from mitochondrial promoter
Parent terms: is a mitochondrial RNA metabolic process; is a DNA-templated transcription initiation; part of mitochondrial transcription
Aspect: biological process
Evidence codes: IBA biological aspect of ancestor; IDA direct assay; IEA electronic annotation

Genes annotated directly (1):
- MTF1 (RNA polymerase specificity factor): involved in, IDA PMID:19920143; IEA; IBA
